Organism: Homo sapiens
Source: Enrichr library DisGeNET
Set type: genes associated with a disease
Resource: https://www.disgenet.org

Genes (51):
- BLNK (B cell linker)
- BLZF1 (basic leucine zipper nuclear factor 1)
- BTK (Bruton tyrosine kinase)
- CCL22 (C-C motif chemokine ligand 22)
- CD14 (CD14 molecule)
- CD19 (CD19 molecule)
- CD40 (CD40 molecule)
- CD40LG (CD40 ligand)
- CD80 (CD80 molecule)
- CD83 (CD83 molecule)
- CD99 (CD99 molecule (Xg blood group))
- CDR3 (Cerebellar degeneration-related autoantigen-3)
- CR1 (complement C3b/C4b receptor 1 (Knops blood group))
- CYBB (cytochrome b-245 beta chain)
- DNALI1 (dynein axonemal light intermediate chain 1)
- FCER2 (Fc epsilon receptor II)
- FCGR3A (Fc gamma receptor IIIa)
- FCGR3B (Fc gamma receptor IIIb)
- FGFR4 (fibroblast growth factor receptor 4)
- FOXM1 (forkhead box M1)
- GAST (gastrin)
- GRP (gastrin releasing peptide)
- HPGDS (hematopoietic prostaglandin D synthase)
- IL10 (interleukin 10)
- IL2RG (interleukin 2 receptor subunit gamma)
- IL4 (interleukin 4)
- IL6 (interleukin 6)
- ITIH4 (inter-alpha-trypsin inhibitor heavy chain 4)
- LAG3 (lymphocyte activating 3)
- LBR (lamin B receptor)
- NCF1 (neutrophil cytosolic factor 1)
- OPN1SW (opsin 1, short wave sensitive)
- PIK3CA (phosphatidylinositol-4,5-bisphosphate 3-kinase catalytic subunit alpha)
- PIK3CB (phosphatidylinositol-4,5-bisphosphate 3-kinase catalytic subunit beta)
- PIK3CD (phosphatidylinositol-4,5-bisphosphate 3-kinase catalytic subunit delta)
- PIK3CG (phosphatidylinositol-4,5-bisphosphate 3-kinase catalytic subunit gamma)
- PIK3R1 (phosphoinositide-3-kinase regulatory subunit 1)
- PLEK (pleckstrin)
- PTPRC (protein tyrosine phosphatase receptor type C)
- RBMS1 (RNA binding motif single stranded interacting protein 1)
- SRC (SRC proto-oncogene, non-receptor tyrosine kinase)
- TLR1 (toll like receptor 1)
- TLR2 (toll like receptor 2)
- TLR4 (toll like receptor 4)
- TLR7 (toll like receptor 7)
- TLR8 (toll like receptor 8)
- TLR9 (toll like receptor 9)
- TMEM132D (transmembrane protein 132D)
- TNFRSF13B (TNF receptor superfamily member 13B)
- TNFRSF8 (TNF receptor superfamily member 8)
- UCHL1 (ubiquitin C-terminal hydrolase L1)

Set: X-linked agammaglobulinemia
